GO term: positive regulation of epidermal growth factor receptor signaling pathway
Species: Gallus gallus
Database: Gene Ontology annotations
Description: Any process that activates or increases the frequency, rate or extent of epidermal growth factor receptor signaling pathway activity.
Identifier: GO:0045742
Synonyms: positive regulation of EGF receptor signaling pathway; positive regulation of EGF receptor signalling pathway; positive regulation of EGFR signaling pathway; up regulation of epidermal growth factor receptor signaling pathway; up-regulation of epidermal growth factor receptor signaling pathway; upregulation of epidermal growth factor receptor signaling pathway
Parent terms: is a regulation of epidermal growth factor receptor signaling pathway; is a positive regulation of ERBB signaling pathway
Regulates: positively regulates epidermal growth factor receptor signaling pathway
Aspect: biological process
Evidence codes: IBA biological aspect of ancestor; IEA electronic annotation

Genes annotated directly (5):
- A0A8V0Y0A2: involved in, IBA
- AFAP1L2 (actin filament associated protein 1 like 2): involved in, IBA; IEA
- HIP1 (huntingtin interacting protein 1): involved in, IBA; IEA
- HIP1R (huntingtin interacting protein 1 related): involved in, IBA; IEA
- PDE6H (phosphodiesterase 6H): involved in, IBA

Genes annotated directly: involved in, IEA (13):
ADAM17, MMP9, AGR2, GPER1, SPRY2, RALA, ADRA2A, NEU3, DGKD, SACK1B, CNOT9, CCDC88A, AGT
